Gene set: CCL17
Species: Homo sapiens
Database: Harmonizome dataset DGIdb Drug Targets 2026
Description: chemokine (C-C motif) ligand 17. This antimicrobial gene is one of several Cys-Cys (CC) cytokine genes clustered on the q arm of chromosome 16. Cytokines are a family of secreted proteins involved in immunoregulatory and inflammatory processes. The CC cytokines are proteins characterized by two adjacent cysteines. The cytokine encoded by this gene displays chemotactic activity for T lymphocytes, but not monocytes or granulocytes. The product of this gene binds to chemokine receptors CCR4 and CCR8. This chemokine plays important roles in T cell development in thymus as well as in trafficking and activation of mature T cells. [provided by RefSeq, Sep 2014] (NCBI Entrez Gene Database, 6361)
Link: https://dgidb.org/results?searchType=drug&searchTerms=CCL17
Set type: drug
Association: protein-drug associations by data aggregation and curation
Measurement: association by data aggregation

Genes (1):
CCR4
